microRNA set: Avl9
Species: Mus musculus
Database: miEAA, NPInter mature

microRNAs (9):
- mmu-miR-151-3p
- mmu-miR-144-3p
- mmu-miR-125a-3p
- mmu-miR-351-5p
- mmu-miR-125b-2-3p
- mmu-miR-183-3p
- mmu-miR-6367
- mmu-miR-379-3p
- mmu-miR-6394
